PD088712
Homo sapiens, Probes & Drugs

Targets (4):
- CASP1 (caspase 1): biochemical pActivity 8.15
- CASP3 (caspase 3): biochemical pActivity 6.41
- CASP6 (caspase 6): biochemical pActivity 7.0
- CASP8 (caspase 8): biochemical pActivity 8.3
